Organism: Mus musculus
Source: Mouse Genome Informatics, Mammalian Phenotype annotations of single-gene genotypes

Genes whose perturbation gives this phenotype (119):
- Ahsp (alpha hemoglobin stabilizing protein): Ahsp<tm1Mjwe>/Ahsp<tm1Mjwe> PMID:12066189
- Ank1 (ankyrin 1, erythroid): Ank1<ity16>/Ank1<ity16> PMID:23390527
- Ar (androgen receptor): Ar<Tfm>/Y PMID:9647203
- Arid3a (AT-rich interaction domain 3A): Arid3a<tm1Pwt>/Arid3a<tm1Pwt> PMID:20680960
- Atp4a (ATPase, H+/K+ exchanging, gastric, alpha polypeptide): Atp4a<m1Btlr>/Atp4a<m1Btlr> PMID:21976678
- Bcl11a (BCL11 transcription factor A): Bcl11a<tm1.1Pwt>/Bcl11a<tm1.1Pwt> PMID:19657335
- Blm (Bloom syndrome, RecQ like helicase): Blm<tm1Ches>/Blm<tm1Ches> PMID:9808625
- Bpgm (2,3-bisphosphoglycerate mutase): Bpgm<m1Pgrs>/Bpgm<m1Pgrs> PMID:32966787
- Brd1 (bromodomain containing 1): Brd1<tm1Hko>/Brd1<tm1Hko> PMID:21753189
- Ccbe1 (collagen and calcium binding EGF domains 1): Ccbe1<tm1Mlkn>/Ccbe1<tm1Mlkn> PMID:23426945
- Ccne1 (cyclin E1): Ccne1<tm1Clur>/Ccne1<tm1Clur> PMID:18559482
- Cd47 (CD47 antigen (Rh-related antigen, integrin-associated signal transducer)): Cd47<tm1Fpl>/Cd47<tm1Fpl> PMID:11986200
- Cdc25a (cell division cycle 25A): Cdc25a<m1Rfp>/Cdc25a<m1Rfp> PMID:12411323
- Cdk5rap2 (CDK5 regulatory subunit associated protein 2): Cdk5rap2<an>/Cdk5rap2<an> PMID:4596202
- Cdk5rap3 (CDK5 regulatory subunit associated protein 3): Cdk5rap3<tm1b(EUCOMM)Hmgu>/Cdk5rap3<tm1b(EUCOMM)Hmgu> PMID:30635284
- Chd2 (chromodomain helicase DNA binding protein 2): Chd2<Gt(RRBO46)Byg>/Chd2<Gt(RRBO46)Byg> PMID:19137022
- Cpeb4 (cytoplasmic polyadenylation element binding protein 4): Cpeb4<tm1a(EUCOMM)Wtsi>/Cpeb4<tm1a(EUCOMM)Wtsi> PMID:25220394
- Dido1 (death inducer-obliterator 1): Dido1<tm1Cmar>/Dido1<tm1Cmar> PMID:16127461
- Dnase2a (deoxyribonuclease II alpha): Dnase2a<tm1Osa>/Dnase2a<tm1Osa> PMID:11375492
- Egr1 (early growth response 1): Egr1<tm1Jmi>/Egr1<tm1Jmi> PMID:17420284
- Eif2ak1 (eukaryotic translation initiation factor 2 alpha kinase 1): Eif2ak1<tm1Jjch>/Eif2ak1<tm1Jjch> PMID:11726526
- Epb41 (erythrocyte membrane protein band 4.1): Epb41<tm1Cnby>/Epb41<tm1Cnby> PMID:9927493
- Epo (erythropoietin): Epo<tm1Jae>/Epo<tm1Jae> PMID:7553874
- Epor (erythropoietin receptor): Epor<tm1Cos>/Epor<tm1Cos> PMID:8566749; Epor<tm1Jae>/Epor<tm1Jae> PMID:7553874; Epor<tm1Jni>/Epor<tm1Jni> PMID:11406592; 1 more
- Etv6 (ets variant 6): Etv6<tm2.1Sho>/Etv6<tm2.1Sho> PMID:15371326
- Exoc6 (exocyst complex component 6): Exoc6<hbd>/Exoc6<hbd> PMID:9292544
- Fancd2 (Fanconi anemia, complementation group D2): Fancd2<em1Tzh>/Fancd2<em1Tzh> PMID:31078270
- Fech (ferrochelatase): Fech<m1Pas>/Fech<m1Pas> PMID:1939658
- Flvcr1 (feline leukemia virus subgroup C cellular receptor 1): Flvcr1<tm1.1Jlab>/Flvcr1<tm1.1Jlab> PMID:18258918
- Gata1 (GATA binding protein 1): Gata1<tm1Sho>/Y PMID:8901585; Gata1<tm1Mym>/Gata1<+> PMID:9139715; Gata1<tm1Mym>/Gata1<+> PMID:9657742; 7 more
- Gfi1b (growth factor independent 1B): Gfi1b<tm1Sho>/Gfi1b<tm1Sho> PMID:11825872; Gfi1b<tm1Tmo>/Gfi1b<tm1Tmo> PMID:17095621
- Gimap5 (GTPase, IMAP family member 5): Gimap5<tm1Wlr>/Gimap5<tm1Wlr> PMID:18796632
- Gt(ROSA)26Sor (gene trap ROSA 26, Philippe Soriano): Gt(ROSA)26Sor<tm2(H1/tetO-RNAi:Kdm1a)Arte>/Gt(ROSA)26Sor<+> PMID:22699452; Gt(ROSA)26Sor<tm1.1(Aco1*)Mwh>/Gt(ROSA)26Sor<tm1.1(Aco1*)Mwh> PMID:23455710
- Hbb-b1 (hemoglobin, beta adult major chain): Hbb-b1<tm1Shs>/Hbb-b1<tm1Shs> PMID:12127975
- Hk1 (hexokinase 1): Hk1<dea>/Hk1<dea> PMID:11783948
- Hlx (H2.0-like homeobox): Hlx<tm1Rph>/Hlx<tm1Rph> PMID:8557196
- Hmgb3 (high mobility group box 3): Hmgb3<tm1Dmb>/Y PMID:15358624
- Hoxb6 (homeobox B6): Hoxb6<tm1Cka>/Hoxb6<tm1Cka> PMID:10996827
- Icam4 (intercellular adhesion molecule 4): Icam4<tm1Jach>/Icam4<tm1Jach> PMID:16690966
- Ifng (interferon gamma): Ifng<tm1.1Hayg>/Ifng<tm1.1Hayg> PMID:25342713
- Ikzf1 (IKAROS family zinc finger 1): Ikzf1<tm1.1(Pax5)Mbu>/Ikzf1<+> PMID:12479824; Ikzf1<tm2Kge>/Ikzf1<tm2Kge> PMID:8986714; Ikzf1<plstc>/Ikzf1<tm2Kge> PMID:12871645
- Il6st (interleukin 6 signal transducer): Il6st<tm1Wme>/Il6st<tm1Wme> PMID:9815272
- Inpp5d (inositol polyphosphate-5-phosphatase D): Inpp5d<el20>/Inpp5d<el20> PMID:21421839
- Irf8 (interferon regulatory factor 8): Irf8<tm1Hor>/Irf8<tm1Hor> PMID:8861914
- Jak2 (Janus kinase 2): Jak2<tm1.1Kuw>/Jak2<tm1.1Kuw> PMID:15169911; Jak2<tm1Jni>/Jak2<tm1Jni> PMID:9590173; Jak2<tm1Kf>/Jak2<tm1Kf> PMID:16887119; 1 more
- Jak3 (Janus kinase 3): Jak3<tm1Ljb>/Jak3<tm1Ljb> PMID:10419884
- Jarid2 (jumonji and AT-rich interaction domain containing 2): Jarid2<jumonji>/Jarid2<jumonji> PMID:9864150
- Jmjd6 (jumonji domain containing 6): Jmjd6<tm1Gbf>/Jmjd6<tm1Gbf> PMID:15345036
- Kat6a (K(lysine) acetyltransferase 6A): Kat6a<tm1Avo>/Kat6a<tm1Avo> PMID:16651658; Kat6a<tm1Iki>/Kat6a<tm1Iki> PMID:16702405
- Katnb1 (katanin p80 (WD40-containing) subunit B 1): Katnb1<tm1a(EUCOMM)Hmgu>/Katnb1<tm1a(EUCOMM)Hmgu> PMID:25521379
- Kitl (kit ligand): Kitl<Sl-20J>/Kitl<Sl-20J> PMID:12881302
- Klf1 (Kruppel-like transcription factor 1 (erythroid)): Klf1<tm1Sho>/Klf1<tm1Sho> PMID:7753195; Klf1<tm1Nimr>/Klf1<tm1Nimr> PMID:7753194
- Klf13 (Kruppel-like transcription factor 13): Klf13<tm1Coll>/Klf13<tm1Coll> PMID:18285334
- Lcn2 (lipocalin 2): Lcn2<tm1Mrgr>/Lcn2<tm1Mrgr> PMID:21507940
- Lhx2 (LIM homeobox protein 2): Lhx2<tm1Dra>/Lhx2<tm1Dra> PMID:9247336
- Lig1 (ligase I, DNA, ATP-dependent): Lig1<tm1Dwm>/Lig1<tm1Dwm> PMID:8696349; Lig1<tm2Dwm>/Lig1<tm2Dwm> PMID:11896201
- Lrfn2 (leucine rich repeat and fibronectin type III domain containing 2): Lrfn2<tm1.1Jaru>/Lrfn2<tm1.1Jaru> PMID:33481887
- Maea (macrophage erythroblast attacher): Maea<Gt(XG702)Byg>/Maea<Gt(XG702)Byg> PMID:16707498
- Mapk14 (mitogen-activated protein kinase 14): Mapk14<tm1Mka>/Mapk14<tm1Mka> PMID:10943842
- Mcm3 (minichromosome maintenance complex component 3): Mcm3<tm1.1Geno>/Mcm3<tm1.1Geno> PMID:26456157
- Mims2 (mitochondrial inner membrane scaffold 2): Fam210b<em1Cya>/Fam210b<em1Cya> PMID:39000360
- Mir144 (microRNA 144): Mir144/Mir451a<tm1.2Doca>/Mir144/Mir451a<tm1.2Doca> PMID:20513743
- Mir451a (microRNA 451a): Mir144/Mir451a<tm1.2Doca>/Mir144/Mir451a<tm1.2Doca> PMID:20513743
- Myb (Myb proto-oncogene, transcription factor): Myb<tm1Ssp>/Myb<tm1Ssp> PMID:1709592; Myb<tm1Jof>/Myb<tm1Jof> PMID:12941699; Myb<tm1Jof>/Myb<tm1Ssp> PMID:12941699; 2 more
- Ncor1 (nuclear receptor co-repressor 1): Ncor1<tm1Rsd>/Ncor1<tm1Rsd> PMID:11030619
- Nfe2l1 (nuclear factor, erythroid derived 2,-like 1): Nfe2l1<tm1Ywk>/Nfe2l1<tm1Ywk> PMID:9501099
- Nfkbia (nuclear factor of kappa light polypeptide gene enhancer in B cells inhibitor, alpha): Nfkbia<tm1.1Kbp>/Nfkbia<tm1.1Kbp> PMID:15845452; Nfkbia<tm1Stw>/Nfkbia<tm1Stw> PMID:8628301
- Nmnat3 (nicotinamide nucleotide adenylyltransferase 3): Nmnat3<Gt(3020)Tgen>/Nmnat3<Gt(3020)Tgen> PMID:24739386
- Nprl2 (NPR2 like, GATOR1 complex subunit): Nprl2<tm1.2Bpt>/Nprl2<tm1.2Bpt> PMID:26166573
- Pgm3 (phosphoglucomutase 3): Pgm3<mld1>/Pgm3<mld1> PMID:17548465
- Picalm (phosphatidylinositol binding clathrin assembly protein): Picalm<tm1Towa>/Picalm<tm1Towa> PMID:22363754; Picalm<tm1.2Tmae>/Picalm<tm1.2Tmae> PMID:25552701
- Pik3r1 (phosphoinositide-3-kinase regulatory subunit 1): Pik3r1<tm2Dfr>/Pik3r1<tm2Dfr>
- Pim1 (Pim1, proto-oncogene, serine/threonine kinase): Pim1<tm1Pwl>/Pim1<tm1Pwl> PMID:8233823
- Pklr (pyruvate kinase liver and red blood cell): Pklr<char4>/Pklr<char4> PMID:17466543; Pklr<slc>/Pklr<slc> PMID:17466543
- Pknox1 (Pbx/knotted 1 homeobox): Pknox1<Gt(OST71835)Lex>/Pknox1<Gt(OST71835)Lex> PMID:16847320
- Plek2 (pleckstrin 2): Plek2<tm1Pji>/Plek2<tm1Pji> PMID:29202466
- Pou2f1 (POU domain, class 2, transcription factor 1): Pou2f1<tm1Shrp>/Pou2f1<tm1Shrp> PMID:14729950
- Ppp1r15a (protein phosphatase 1, regulatory subunit 15A): Ppp1r15a<tm1.1Ajf>/Ppp1r15a<tm1.1Ajf> PMID:16478986
- Prdx2 (peroxiredoxin 2): Prdx2<tm1Yu>/Prdx2<tm1Yu> PMID:12586629
- Prkab1 (protein kinase, AMP-activated, beta 1 non-catalytic subunit): Prkab1<tm1b(KOMP)Wtsi>/Prkab1<tm1b(KOMP)Wtsi> PMID:27666489
- Ptpn2 (protein tyrosine phosphatase, non-receptor type 2): Ptpn2<tm1Mtr>/Ptpn2<tm1Mtr> PMID:9271584
- Ptprc (protein tyrosine phosphatase receptor type C): Ptprc<tm1Weis>/Ptprc<tm1Weis> PMID:11163182
- Rapgef2 (Rap guanine nucleotide exchange factor (GEF) 2): Rapgef2<tm1.2Hous>/Rapgef2<tm1.2Hous> PMID:20595512
- Rasa3 (RAS p21 protein activator 3): Rasa3<scat>/Rasa3<scat> PMID:22773809; Rasa3<scat>/Rasa3<scat> PMID:29922180
- Rb1 (RB transcriptional corepressor 1): Rb1<tm1Tyj>/Rb1<tm1Tyj> PMID:16449662; Rb1<tm1Mlh>/Rb1<tm1Mlh> PMID:1406937; Rb1<tm2Mlh>/Rb1<tm2Mlh> PMID:1406937; 3 more
- Relb (Relb proto-oncogene, NFKB subunit): Relb<tm1Brv>/Relb<tm1Brv> PMID:7834753
- Rnh1 (ribonuclease/angiogenin inhibitor 1): Rnh1<tm1Rall>/Rnh1<+> PMID:29408805
- Rps12 (ribosomal protein S12): Rps12<em1.1Nbakr>/Rps12<+> PMID:37272618
- Rps7 (ribosomal protein S7): Rps7<Zma>/Rps7<+> PMID:23382688
- Runx1 (runt related transcription factor 1): Runx1<tm1Spe>/Runx1<tm1Spe> PMID:8622955; Runx1<tm1Sata>/Runx1<tm1Sata> PMID:10943840; Runx1<tm2.1Gss>/Runx1<tm2.1Gss> PMID:23823022
- Safb (scaffold attachment factor B): Safb<tm1So>/Safb<tm1So> PMID:15798188
- Samd9l (sterile alpha motif domain containing 9-like): Samd9l<tm1Homy>/Samd9l<tm1Homy> PMID:24029230; Samd9l<tm1Homy>/Samd9l<+> PMID:24029230
- Senp1 (SUMO1/sentrin specific peptidase 1): Senp1<Gt(XG001)Byg>/Senp1<Gt(XG001)Byg> PMID:17981124; Senp1<tm1.1Wami>/Senp1<tm1.1Wami> PMID:20457756
- Slc19a1 (solute carrier family 19 (folate transporter), member 1): Slc19a1<tm1Gold>/Slc19a1<tm1Gold> PMID:11266438
- Slc19a2 (solute carrier family 19 (thiamine transporter), member 2): Slc19a2<tm1Gelb>/Slc19a2<tm1Gelb> PMID:12393806; Slc19a2<tm1Ejn>/Slc19a2<tm1Ejn> PMID:14567973
- Slc20a1 (solute carrier family 20, member 1): Slc20a1<tm1.2Lbek>/Slc20a1<tm1.2Lbek> PMID:20161774; Slc20a1<tm1Lbek>/Slc20a1<tm1Lbek> PMID:23190530; Slc20a1<tm1Lbek>/Slc20a1<tm1.2Lbek> PMID:23190530
- Slfn14 (schlafen 14): Slfn14<em1Nvm>/Slfn14<+> PMID:33496736
- Son (Son DNA binding protein): Son<em1.1Bcgen>/Son<+> PMID:38290089
- Sos1 (SOS Ras/Rac guanine nucleotide exchange factor 1): Sos1<tm1.2Rak>/Sos1<+> PMID:21041952
- Sp3 (trans-acting transcription factor 3): Sp3<tm1Sus>/Sp3<tm1Sus> PMID:12676787
- Spi1 (Spi-1 proto-oncogene): Spi1<tm1Kast>/Spi1<tm1Kast> PMID:14739214; Spi1<tm1Kast>/Spi1<+> PMID:14739214; Spi1<tm1Sing>/Spi1<tm1Sing> PMID:8079170
- Spta1 (spectrin alpha, erythrocytic 1): Spta1<sph-ha>/Spta1<sph-ha> PMID:7059672; Spta1<sph>/Spta1<sph> PMID:7059672
- St6galnac2 (ST6 (alpha-N-acetyl-neuraminyl-2,3-beta-galactosyl-1,3)-N-acetylgalactosaminide alpha-2,6-sialyltransferase 2): St6galnac2<tm1.1Cfg>/St6galnac2<tm1.1Cfg> PMID:23118208
- Steap3 (STEAP family member 3): Steap3<tm1.1Atel>/Steap3<tm1.1Atel> PMID:18617898
- Tal1 (T cell acute lymphocytic leukemia 1): Tal1<Hpt>/Tal1<+> PMID:1836514; Tal1<tm1Por>/Tal1<tm1Por> PMID:18550854
- Tcea1 (transcription elongation factor A (SII) 1): Tcea1<tm1Skmz>/Tcea1<tm1Skmz> PMID:16581793
- Tfrc (transferrin receptor): Tfrc<tm1Nca>/Tfrc<+> PMID:10192390
- Tgfbr2 (transforming growth factor, beta receptor II): Tgfbr2<tm1.1Karl>/Tgfbr2<tm1.1Karl> PMID:12091349
- Tmcc2 (transmembrane and coiled-coil domains 2): Tmcc2<em1Tar>/Tmcc2<em1Tar> PMID:35563652
- Tmem14c (transmembrane protein 14C): Tmem14c<Gt(E295C12)Wrst>/Tmem14c<Gt(E295C12)Wrst> PMID:25157825
- Tmod3 (tropomodulin 3): Tmod3<Gt(RRF004)Byg>/Tmod3<Gt(RRF004)Byg> PMID:24159174
- Tpi1 (triosephosphate isomerase 1): Tpi1<rbc19>/Tpi1<rbc19> PMID:29720471
- Ttc7 (tetratricopeptide repeat domain 7): Ttc7<hea>/Ttc7<hea> PMID:15155459; Ttc7<fsn>/Ttc7<fsn> PMID:15155459
- Ulk1 (unc-51 like kinase 1): Ulk1<tm1.1Thsn>/Ulk1<tm1.1Thsn> PMID:18539900
- Uros (uroporphyrinogen III synthase): Uros<tm2Rjde>/Uros<tm3Rjde> PMID:16532394
- Vhl (von Hippel-Lindau tumor suppressor): Vhl<tm1Mcs>/Vhl<tm1Mcs> PMID:17992257
- Wdr1 (WD repeat domain 1): Wdr1<rede>/Wdr1<rede> PMID:17515402
- Wipf1 (WAS/WASL interacting protein family, member 1): Wipf1<tm1Geha>/Wipf1<tm1Geha> PMID:17086554
- Zfpm1 (zinc finger protein, multitype 1): Zfpm1<tm1Sho>/Zfpm1<tm1Sho> PMID:9553047; Zfpm1<tm2Sho>/Zfpm1<tm2Sho> PMID:9553047; Zfpm1<tm1Sho>/Zfpm1<tm1Sho> PMID:12077323; 2 more

Further genes annotated to more specific terms (9):
- Cbfa2t3 (CBFA2/RUNX1 translocation partner 3)
- Kit (Kit proto-oncogene receptor tyrosine kinase)
- Abcb6 (ATP-binding cassette, sub-family B member 6)
- E2f4 (E2F transcription factor 4)
- Gata2 (GATA binding protein 2)
- Dyrk3 (dual-specificity tyrosine phosphorylation regulated kinase 3)
- Slc48a1 (solute carrier family 48 (heme transporter), member 1)
- Xpo7 (exportin 7)
- Mfsd2b (MFSD2 lysolipid transporter B, sphingolipid)

Phenotype: abnormal erythropoiesis
any anomaly in the process of the formation of enucleated fetal and adult erythrocytes
Identifier: MP:0000245
Synonyms: abnormal definitive erythropoiesis; abnormal erythrocytopoiesis; erythropoiesis abnormalities
Parent terms: is a abnormal definitive hematopoiesis; is a abnormal erythrocyte morphology
Child terms with annotated genes: abnormal stress erythropoiesis (10)
